1-phosphatidylinositol-3-kinase activity
Schizosaccharomyces pombe, Gene Ontology annotations

Catalysis of the reaction: a 1-phosphatidyl-1D-myo-inositol + ATP = a 1-phosphatidyl-1D-myo-inositol 3-phosphate + ADP + H+.

Identifier: GO:0016303
Synonyms: 1-phosphatidylinositol 3-kinase activity; PI3-kinase activity; PI3K; PtdIns-3-kinase activity
Parent terms: is a phosphatidylinositol kinase activity
Aspect: molecular function
Evidence codes: IBA biological aspect of ancestor; IDA direct assay; IEA electronic annotation; IMP mutant phenotype; NAS non-traceable author statement

Genes annotated directly (1):
- pik3 (phosphatidylinositol 3-kinase Pik3): enables, IMP (part of phosphatidylinositol-3-phosphate biosynthetic process) PMID:7772832; IDA PMID:8719881; IEA; IBA

Complexes and other annotated entities (2):
- Phosphatidylinositol 3-kinase complex, class III, type I: enables, NAS PMID:31941401
- Phosphatidylinositol 3-kinase complex, class III, type II: enables, NAS PMID:34499173
